Organism: Homo sapiens
Source: DisGeNET, all sources
Class: Sign or Symptom

Score 0.1 to 0.3 (8):
- COL2A1 (collagen type II alpha 1 chain)
- COL9A1 (collagen type IX alpha 1 chain)
- HNRNPA1 (heterogeneous nuclear ribonucleoprotein A1)
- HNRNPA2B1 (heterogeneous nuclear ribonucleoprotein A2/B1)
- MATN3 (matrilin 3)
- VCP (valosin containing protein)
- BSCL2 (BSCL2 lipid droplet biogenesis associated, seipin)
- TRPV4 (transient receptor potential cation channel subfamily V member 4)

Score below 0.1, mostly text-mined (16):
DMD, ACR, CRYBG1, ATF3, COMP, IFNG, ADAM11, NGF, PDGFRA, RHAG, CCL22, BEST1, AURKB, AIM2, SLC45A2, FIP1L1

Disease: Hip joint pain
UMLS: C0019559
